MP:0002128 abnormal blood circulation
Mus musculus, Enrichr library MGI Mammalian Phenotype 2017

Set type: genes associated with a phenotype

Genes (42):
Adgrg6, Atp2a2, Btaf1, Capn2, Casp8, Cckbr, CCL13, Crx, Cybb, Dact1, Enpp2, Erbb2, Flt1, Fubp1, Gata5, Gys1, Jup, Kcnh2, Kitl, Kl, Lepr, Mib1, Mlycd, Nfatc1, Nos1,
Nos2, Nos3, Notch3, Npr2, Osr1, Ovol2, Pkp2, Ppargc1a, Prdx6, Serpine1, Slc4a4, Smad7, Sox4, Tbx20, Tmem100, Ttn, Vegfa
